ECC10
Homo sapiens, Harmonizome dataset CCLE Cell Line Gene CNV Profiles

A immortal human stomach-derived cell line cell that has the characteristics: Small cell gastrointestinal carcinoma with c-myc overexpression. Cell growth is slow. (Cell Line Ontology, CLO_0050796)

Set type: cell line
Association: gene-cell line associations by copy number variation of gene across cell lines
Measurement: copy number variation by microarray

High copy number (385):
LMBRD2, IL7R, MIR580, CAPSL, UGT3A2, NADK2, RCN2, UGT3A1, PSTPIP1, SKP2, SPEF2, RANBP3L, TP53, HELB, SERPINB3, IRAK3, LLPH, FAM66A, DEFA3, TMBIM4, DEFT1P2, DEFT1P, FAM90A10, FAM90A7, SPAG11A,
TDRP, PARD3B, RPSAP52, HMGA2, DEFB4A, OR4F21, DEFB4B, DEFA1, DEFA1B, LOC729732, FBXO25, ZNF596, NKX3-1, ENTPD4, NKX2-6, R3HCC1, TNFRSF10A-DT, NEFL, NEFM, STC1, SORBS3, C8orf58, EGR3, PDLIM2, BIN3-IT1,
BIN3, CCAR2, TNFRSF10A, TNFRSF10B, LOC100287015, RHOBTB2, PEBP4, LINC02389, SFTPC, LGI3, REEP4, BMP1, LOC100507156, LOXL2, CHMP7, ADAM7, ADAMDEC1, LOC286083, ANGPT2, TNFRSF10D, DEFA10P, DEFA4, DEFA6, TNFRSF10C, LOC286059,
LOC254896, PHYHIP, POLR3D, MIR320A, PIWIL2, ERICH1, TBC1D30, SLC45A2, TARS1, RXFP3, LEMD3, ADAMTS12, NUDT18, HR, SLC39A14, DOK2, GFRA2, LOC286114, MCPH1, AMACR, C1QTNF3, XPO7, XKR5, MIR4659A, MIR4659B,
ADRA1A, DEFB1, GNS, GS1-24F4.2, GRIP1, MSRB3, BNIP3L, PNMA2, PPP2R2A, DPYSL2, FHIP2B, KCTD9, DOCK5, FZD3, ESCO2, CDCA2, PBK, MIR4288, FBXO16, GNRH1, NPM2, FGF17, EBF2, INTS9, INTS10,
LPL, EXTL3, ATP6V1B2, RPL23AP53, LZTS1, AGPAT5, DEFA5, LZTS1-AS1, RASSF3, DMTN, TTC23L, MIR4287, RAD1, BRIX1, DNAJC21, AGXT2, HMBOX1, SCARA5, PNOC, NUGGC, ZNF395, ELP3, ZNF705B, CHRNA2, MIR548I3,
NAT2, NAT1, ADAMTS16, MIR124-1HG, MIR124-1, SCARA3, C1QTNF3-AMACR, MIR597, LOC100128993, MIR598, SLC35G5, DUSP4, BLK, GATA4, MIR3148, SARAF, PURG, PRLR, LOC157273, TEX15, RAI14, CCDC25, WIF1, DCTN6, MIR1322,
STMN4, TRIM35, PPP3CC, MIR3622A, MIR3622B, MIR4660, MTMR9, ERI1, DEFB134, SMIM18, GTF2E2, NEIL2, PRAG1, CTSB, MBOAT4, PPP1R3B, LEPROTL1, PTK2B, CLDN23, DEFB135, FDFT1, UBXN8, SLC18A1, PPP2CB, GSR,
DEFB136, TNKS, TDH, PRSS55, KIF13B, PINX1, LOC340357, LINC02209, MIR3926-1, MIR3926-2, LONRF1, LINC00208, CLU, MFHAS1, ASAH1, C8orf74, SH2D4A, PTPRG-AS1, DLC1, RP1L1, WRN, FAM167A-AS1, FAM167A, CSGALNACT1, FAM86B2,
RBPMS-AS1, C8orf48, SOX7, CEP15, CNTNAP3B, PCM1, TUSC3, FAM86B3P, RBPMS, FGL1, LINC00589, MSR1, PSD3, MSRA, ADAM28, SLC7A2, MIR1227, SF3A2, PLEKHJ1, MIR4321, AMH, OAZ1, JSRP1, PEAK3, MIR383,
EFNA2, FAM174C, LSM7, DDX11L10, FGF20, GADD45B, TIMM13, LMNB2, REEP6, ADAMTSL5, PCSK4, PLK5, C19orf25, MBD3, MEX3D, APC2, VPS37A, MTMR7, DOT1L, LINGO3, MTUS1, MICU3, MUM1, PDGFRL, CIRBP-AS1,
CIRBP, DAZAP1, GAMT, USP17L3, UQCR11, SPPL2B, MIR596, CNOT7, ZDHHC2, EPHX2, TMPRSS9, NDUFS7, NRG1-IT3, KBTBD11, CLN8, ASIC2, RPS15, ABHD17A, BTBD2, MIDN, ATP5F1D, TCF3, CSNK1G2-AS1, ADAT3, SCAMP4,
CSNK1G2, RNF122, DUSP26, KLF16, CBARP, USP17L8, IZUMO4, AP3D1, TINCR, GPX4, SBNO2, SAFB2, ATP8B3, ARHGAP45, POLR2E, SH2D3A, TRIP10, GPR108, STK11, LOC100288123, MIR1909, REXO1, TNFSF9, TUBB4A, SAFB,
MOB3A, CD70, TNFSF14, C3, GTF2F1, ACER1, ALKBH7, PSPN, CLPP, TRMT9B, SLC25A41, KHSRP, MIR3940, ONECUT3, CNN2, DLGAP2, POFUT3, CES1P1, NRTN, MAK16, TTI2, MICOS13, RPL36, HSD11B1L, MKNK2,
SLC25A23, ABCA7, LOC100128568, DUS3L, PRR22, NDUFA11, VMAC, CAPS, RANBP3, ADAMTS9, LONP1, ACSBG2, FUT6, CRB3, RFX2, PTPRS, ZNRF4, VAV1, FUT3, FUT5, PEX11G, LOC100128573, SAXO5, MLLT1, CD209,
CLEC4M, ARHGEF10, CLEC4G, ADAMTS9-AS2, POLRMT, HCN2, RNF126, FGF22, BSG, CLEC4GP1

Low copy number (1478):
GCNT4, MAP1B, GPR149, SREK1, GFM2, NSA2, PMCHL2, F2RL2, TRAPPC13, MRPS27, TAF9, TRIM23, BTF3, POLK, MIR4803, MARVELD2, LOC100303749, CD180, ENC1, CENPK, CENPH, DHX36, ARHGEF26, C12orf43, MIR4804,
FAM169A, PTCD2, SGTB, PPWD1, HEXB, POC5, CARTPT, SLC30A5, TMEM174, TMEM171, GUSBP15, UTP15, CCNB1, MCCC2, FOXD1, ERBIN, CDK7, BDP1, ARHGEF26-AS1, CCDC125, NLN, TNPO1, ANKRA2, KGD4, RAD17,
DIMT1, LRRC70, RGS7BP, FCHO2, ACTBL2, DCP2, GPBP1, GTF2H2B, SMA4, SERF1A, SERF1B, SMN2, SMN1, HMGCR, ESM1, GZMA, HSPB3, GZMK, LOC642366, ISL1, DHX29, MTREX, IL31RA, CDC20B, MCIDAS,
MIR581, CCNO, MIR449C, MIR449B, IL6ST, MIR449A, GPX8, MIR5687, DDX4, ANKRD55, SNX18, RNF138P1, PLPP1, PELO, FST, NDUFS4, KIF2A, CWC27, SMIM15, ELOVL7, PART1, PAM, PPIP5K2, MACIR, GIN1,
TMEM132C, PLK2, GAPT, YTHDC2, TSSK1B, HTR1A, LINC03122, RNF180, ADAMTS6, MIER3, SETD9, ITGA2, SLC38A9, OR1D5, ZSWIM6, DEPDC1B, ERCC8, NUDT12, PARP8, DYRK2, SLCO1B1, CERT1, LINC00559, ANKRD31, SCARB1,
IPO11, MAP3K1, ARL15, LRRK1, KCTD10, RPL6, NAA25, ERP29, TMEM116, TRAFD1, PHETA1, CAND1, MAST4, RELN, ITGA1, APC, MYL2, VHRT, MMAB, UBE3B, GIT2, NDUFAF2, IRGM, ZNF300, GPX3,
ZNF300P1, USP30-AS1, ALKBH2, OAS1, ADAM1A, HECTD4, FOXN4, SH2B3, MAPKAPK5-AS1, ALDH2, LYZ, MIR1279, YEATS4, LRRC10, CCT2, MIR3913-2, MIR3913-1, TPCN1, SDS, DDX54, RITA1, DRC10, SLC8B1, SDSL, CFAP73,
LHX5, ZNF366, EMB, OAS2, CCDC69, GM2A, SLC36A2, TNIP1, PPP1CC, MIR4497, HVCN1, FAM222A, FAM222A-AS1, ANAPC7, TCTN1, TCHP, RAD9B, ARPC3, ATP2A2, MVK, GPN3, VPS29, FAM216A, IFT81, C12orf76,
ANKRD13A, IK, DND1, MIR3655, WDR55, NDUFA2, CD14, TMCO6, EIF4EBP3, APBB3, SLC35A4, SRA1, HBEGF, SLC4A9, TAF7, PCDHB2, PCDHB4, SLC25A2, FCHSD1, HDAC3, LOC100505658, RELL2, ARAP3, PCDHGB8P, PCDHB1,
PCDHB5, PCDHB17P, PCDHB6, PCDHB18P, PCDHB19P, PCDHB14, PCDHB15, PXN, PLA2G1B, SIRT4, VTRNA1-3, VTRNA1-1, HARS1, HARS2, ZMAT2, RAB35, PXN-AS1, RPLP0, BICDL1, MIR1178, PRKAB1, UNG, USP30, OAS3, DTX1,
RPH3A, MSI1, DYNLL1, NRAV, GATC, SRSF9, COX6A1, TRIAP1, MAPKAPK5, CUX2, PPTC7, CPSF6, LOC100507250, SLC35E3, RAP1B, SNORA70G, TBX3, SNORA49, LOC100130238, EP400P1, DDX51, GALNT9, NOC4L, KCNMB4, CNOT2,
BEST3, PTPRB, POU4F3, HRK, MIR4472-2, RAN, PLBD2, ARHGEF28, ZFC3H1, THAP2, FAABTP, TBC1D15, MRS2P2, PTPN11, RAB21, APPL2, NOPCHAP1, C12orf75, ADRB2, ATOX1, SLC36A1, CCDC63, GLTP, TRPV4, ZNF84,
ZNF140, CDC23, KIF20A, REEP2, WNT8A, FAM53C, ETF1, SNORD63, HSPA9, IGIP, PURA, SNORA74A, SNHG4, ANKHD1-EIF4EBP3, ANKHD1, PCDHB3, PCDHB7, PCDHAC1, PCDHA12, PCDHA13, PCDHAC2, PCDHB16, PCDHB8, VTRNA1-2, MIR4498,
SVOP, DAO, ECSCR, RNF10, POP5, CD74, TCOF1, RPS14, SH3TC2, ACAD10, ARSI, CAMK2A, MYOZ3, RBM22, CPM, TMEM263, CRY1, RIC8B, NUP107, MDM2, IFNG, LRCOL1, IL26, SAXO6, IL22,
PAH, LINC00485, ASCL1, MIR5197, TCERG1, GPR151, LARS1, SFSWAP, MMP17, RBM27, PUS1, EP400, PEBP1, RFC5, MAP1LC3B2, LINC00173, HSPB8, STX2, HMHB1, LOC100505978, TCP11L2, LINC01257, LOC340113, SUB1, MIR620,
SRP19, TSPAN8, C5orf46, SPINK14, SPINK7, SPINK6, FBXO38, HTR4, SCGB3A2, MZB1, SLC23A1, PROB1, SPATA24, LINC01465, MIRLET7I, MON2, SPARC, G3BP1, PPP2R2B-IT1, HCFC2, AFAP1L1, MIR143, MIR145, SPRY4, GNPDA1,
NDFIP1, RNF14, IL17B, MTERF2, PCDH1, LOC729080, TBX5, TBX5-AS1, NFYB, CDX1, NT5DC3, EGR1, GFRA3, CDC25C, KDM3B, CYSTM1, PFDN1, DIAPH1, PCDHB13, PCDHB12, PCDHB11, SMIM3, FICD, ISCU, SART3,
CORO1C, SELPLG, TMEM119, BRD8, NME5, SUDS3, GNPTAB, DRAM1, SYCP3, WASHC3, STING1, YIPF5, MIR4700, UNC119B, MLEC, COQ5, ACADS, CKAP4, HNF1A-AS1, HNF1A, MIR3922, P2RX2, ZNF10, HMGXB3, BRAP,
TIGD6, SLC26A2, PDE6A, SYNPO, DCTN4, WSB2, RASAL1, KCTD16, FBRSL1, SLC12A1, NOS1, FBXO21, ZFR, C12orf42, CAMKK2, LOC647859, GTF2H2, ULK1, VSIG10, RNFT2, SPRING1, NPR3, TDG, HSP90B1, UQCC6,
MIR3652, GLT8D2, ZNF26, REEP5, TRHDE-AS1, CAPN13, PTPRR, WASHC4, GRXCR2, SLC41A2, DNAJC18, HNRNPA1P33, FAM13B, NPY6RP, MYOT, PKD2L2, ARHGEF37, HNRNPA0, GRPEL2, CSNK1A1, PCYOX1L, PCDH12, ALDH1L2, SLC6A7, SPIC,
SPINK1, ARL1, ALDH1A2, PCDHB9, PCDHB10, SSH1, TMEM233, ARHGAP26-AS1, NUP37, CABP1, SPPL3, NUAK1, CXXC5, HMGN1, BRWD1-AS1, NDST1, JAKMIP2, IGF1, RAB3IP, PMCH, OASL, P2RX4, TCTN2, SLC17A8, PARPBP,
CCDC60, ELK3, LINC00934, HAL, METAP2, RFX4, LOC100287944, PRELID2, MATR3, GABBR2, IQGAP2, DEPDC4, SCYL2, FBXW8, SPINK9, PAIP2, ST6GALNAC3, DELE1, MIR331, MIR3685, STK32A, UTP20, MYBPC1, PWP1, PRDM4,
ASCL4, LOC728739, SH3BGR, B3GALT5-AS1, GCN1, NRG2, KLHL3, MIR874, FZD10, FZD10-AS1, NMUR2, ZNF268, JAKMIP2-AS1, ZNF605, PDPR, MLXIP, ANAPC5, GAS2L3, AMDHD1, KMT5A, RILPL2, TMED2, DDX55, RILPL1, MIR3908,
SNRNP35, GET1, PLAC8L1, USP15, LTA4H, CCDC38, USP44, CDK17, MED13L, TRHDE, B3GALT5, IGSF5, CARMN, MIR4760, WSCD2, MIR135A2, MIR1251, SLC9A7P1, MIR4303, LCA5L, ACTR6, CBR1, SETD4, CHAF1B, PCDHGC3,
PCDHGC4, PCDHGC5, MORC3, CBR3, LINC00114, LOC100190940, CHPT1, CEP83-DT, MIR5700, CDK2AP1, MTRFR, PPM1H, PIWIL1, PSMG1, BRWD1, PDGFRB, CSF1R, PPARGC1B, NR3C1, PGAM5, MORN3, P2RX7, VPS33A, IL31, DIABLO,
B3GNT4, BLTP3B, BCL7A, EIF2B1, ATP6V0A2, MIR4304, ARL6IP4, OGFOD2, OR11H1, PSMD9, LGR5, TUBA3C, SPINK5, PRR5, GLRA1, DSCAM-AS1, MYO1H, TMPO-AS1, LOC643770, SNORA53, GOLGA2P5, MIR1827, SIM2, DSCR8, DSCR4,
DSCR10, LRRTM2, MPHOSPH9, LOC100507091, PITPNM2, UBE2D2, APAF1, RAB3C, ATXN7L3B, DPYSL3, FRS2, MIR5188, UBC, DHX37, LINC00943, ORAI1, LRRC43, SH3RF2, NTN4, SNRPF, CLIP1, CLIP1-AS1, CCDC62, HCAR3, HCAR1,
DENR, HIP1R, MCC, TTC41P, SETD1B, LINC01089, HPD, NR2C1, IKBIP, ZCCHC9, NAIP, PPP2R2B, GUSBP9, SPINK13, SLC36A3, GTF2H3, STAB2, CMKLR1, PCP4, TMPO, SLC25A3, ETS2, RPS23, NDUFA12, KRT19P2,
MIR492, SBNO1, TMEM120B, RHOF, PLEKHG7, CLLU1-AS1, CLLU1, DCANP1, TIFAB, MACROH2A1, LINC02900, ABCB9, VPS37B, AACS, LINC00939, LOC100128554, CXCL14, PIGP, FAM151B, MTRNR2L2, DHFR, LOC100507377, RNF34, SMAD5-AS1, LOC389332,
VTRNA2-1, SMAD5, EPYC, CCER1, KERA, LUM, ANKLE2, HCAR2, ZCCHC8, RSRC2, CRHBP, AGGF1, ZBED3, SNORA47, S100Z, F2R, NCRUPAR, CFAP251, DSCR9, SRRM4, OTP, CEP83, VEZT, LINC00944, SLC15A4,
SCARNA18, MIR3977, PCDHGA8, PCDHGA2, PCDHGA3, PCDHGA1, PCDHGA6, PCDHGA7, PCDHGA4, PCDHGA5, PCDHGB2, PCDHGB1, PCDHGB7, PCDHGB6, PCDHGB5, PCDHGB4, PCDHGA11, PCDHGA12, PCDHGB3, PCDHGA10, PCDHGA9, SIL1, ATP6AP1L, BCL11B, ACACB,
PITX1, ANKRD34B, CAMLG, SEC24A, BHMT, BHMT2, DMGDH, MIR5003, GOLGA3, CMYA5, PXMP2, SLC25A48, IL9, LECT2, SOCS2-AS1, SOCS2, MRPL42, TENT2, JMY, CHFR, LOC644936, C5orf24, SPZ1, LOC440117, DDX46,
CAPS2, GLIPR1L1, CCDC92, TGFBI, LINC00615, DCN, KNTC1, POLR3B, VPS26C, TTC3, XTBD1, WDR41, ABLIM3, NEUROG1, SAR1B, ANXA6, TMEM167A, CIT, LOC100133286, KCNJ15, NEDD1, RFLNA, ACOT12, CATSPER3, MIR4461,
TXNDC15, PCBD2, LOC340074, NUDT4, RIPPLY3, ZFYVE16, MSH3, THBS4, KDM2B, KRR1, GLIPR1, DNAH10, ZNF664, GLIPR1L2, KCNC2, PIK3R1, ZBED3-AS1, UBE2B, MIR3661, SKP1, TCF7, TBCA, SCAMP1, GUCD1, MIR3612,
SNRPD3, CDKL3, RUNX1T1, ABTB3, BTG1, TSPAN19, SLC6A15, ALX1, UBE2N, RASGRF2, MTX3, ANO4, MIR4699, BBS10, MIR618, TRPC7, TESC, MYF5, MYF6, MIR617, F2RL1, KCNJ6, ARHGAP26, ADORA2A, POM121L10P,
MKRN9P, NTS, RASSF9, BCRP3, GGT1, LRRC75B, XRCC4, POM121L9P, TOP1P2, FGF1, PIWIL3, TAFA2, FBXL21P, HOMER1, OSBPL8, JADE2, LINC00507, CKMT2, LHFPL7, PPP2CA, LHFPL2, SLC5A8, DYRK1A, CRYBB3, HAPLN1,
SUSD2, ZC3H11D, CEP290, TMTC3, RLIG1, LOC728084, GGT5, ANKRD24, SIRT6, CREB3L3, MIR1252, LRRIQ1, LOC643339, POC1B-GALNT4, GALNT4, EEA1, APOBEC3C, BCL2, IL3, NAP1L1, PHLDA1, TAOK3, CSRP2, ZDHHC17, C5orf15,
CCDC59, LIN7A, LINC00842, PDLIM4, MIR3936, SLC22A4, FGD6, CKMT2-AS1, TMCC3, MIR4460, UPB1, HSPA4, ZCCHC10, SOWAHA, UQCRQ, GDF9, SHROOM1, LEAP2, LOC100128531, P4HA2, CSF2, SGSM1, OCLN, DUSP6, LOC100289673,
DOP1B, KITLG, LINC01619, ATXN2, NCOR2, NBPF22P, IL4, CCNI2, IL13, SEPTIN8, ATP2B1, CRSP8P, SEC14L2, CCDC157, KIAA1656, RNF215, MTFP1, ACSS3, VDAC1, MIR1289-2, MIR3936HG, E2F7, LINC02393, MIR4633, ISOC1,
AFF4, ST8SIA4, ATP2B1-AS1, ACSL6, MIR548F3, APOBEC3D, EDIL3, CTNNA1, OSM, SF3A1, CASTOR1, TBC1D10A, OTOGL, LIF, CCNH, PPP1R12A, AP3B1, RFPL1S, RFPL1, MIR583, MIR3653, SNORD125, AP1B1, SNORD138, COX7C,
IL5, KIF3A, RAD50, NR1H4, UQCR10, POC1B, ASCC2, MORC2-AS1, MORC2, SLC35E4, SEC14L4, SDC4P, SEC14L3, SEC14L6, TCN2, PES1, MIR3200, MTMR3, RBM19, MINAR2, PTPRQ, SLC27A6, LINC01023, SELENOM, INPP5J,
SSBP2, MIR4280, LINC01554, GPR150, SPATA9, RFESD, GLRX, ARSK, RHOBTB3, NIPSNAP1, METTL25, TMEM161B-DT, PCSK1, NEFH, ZMAT5, CRYBB2, RHBDD3, TUG1, HORMAD2, IRF1, CABP7, ALLC, SERINC5, DUSP18, GAL3ST1,
HLCS, LOC100133050, OSBP2, SLC22A5, SRRD, HPS4, TFIP11, ASPHD2, MIR9-2, MIR9-2HG, KIAA1671, DTWD2, LOC400927, MAP2K2, SMTN, PLA2G3, MN1, EPB41L4A-AS2, SLC25A46, THOC5, APOBEC3G, APOBEC3F, ATF4, RPS19BP1, SNORD43,
SNORD83A, SNORD83B, SNORD139, DDX19B, LIX1, POLE, GAS2L1, RASL10A, FNIP1, HINT1, LYRM7, EMID1, EWSR1, CBX7, SLCO4C1, ERAP1, SKIC3, MIR3928, NQO1, NOB1, MIR1538, RNF185, RGMB, RGMB-AS1, FAM174A,
TMED7, TICAM2, TMED7-TICAM2, NOL12, GGA1, SH3BP1, CDC42EP1, LGALS2, MIR3660, LGALS1, CRYBA4, CRYBB1, MIR548J, HSF4, MATCAP1, NOL3, FBXL8, EXOC3L1, FBXL9P, TMEM208, ELMO3, E2F4, MIR328, FHOD1, SLC9A5,
PLEKHG4, TPPP3, DRG1, CACTIN-AS1, TBXA2R, GIPC3, EDC4, NRN1L, CBX6, PIK3IP1, MIR637, DAPK3, EPB41L4A-AS1, SNORA13, FBXW4P1, LIMK2, KDELR3, DMC1, PATZ1, SMG1P7, FAM81B, TMEM232, APOBEC3H, MIR659, MIR658,
MAN2A1, EXOSC6, LOC100506083, DDX19A, ANKRD54, GALR3, LNPEP, RASA1, H1-0, GCAT, LOC100289230, RIOK2, CARD10, TLE6, MFNG, YWHAH-AS1, ZNF664-RFLNA, YWHAH, SLCO6A1, TMEM161B, VPS4A, TMED6, NIP7, COG8, PDF,
NFAT5, ST3GAL2, SPECC1L, STARD4, SNORD111, CETN3, SNORD111B, COG4, FCSK, TERB1, DYNC1LI2, NAE1, CA7, TERF2, CCDC112, FEM1C, KCTD19, LRRC36, TSLP, CIAO2B, CES4A, PDP2, CDH16, RRAD, SLC12A4,
DPEP3, CTRL, PSMB10, LCAT, SF3B3, PDXP, MIR3199-1, MIR3199-2, PITPNB, XBP1, TJP3, CACTIN, APBA3, MATK, MRPL54, RAX2, CCDC117, CYTH4, PIP5K1C, NMRK2, TRADD, B3GNT9, IFT27, HSD11B2, AGRP,
DOHH, ZDHHC1, ENKD1, C16orf86, LL22NC01-81G9.3, PDE8B, C22orf31, THAP11, NUTF2, FAT2, CIMIP4, TST, MPST, CSF2RB, NCF4, TTC28-AS1, CES5AP1, DNAL4, ZDHHC8BP, NPTXR, PGGT1B, NREP-AS1, NAV3, MAFF, SUN2,
TRIM36, CSNK1E, TMEM184B, DDX17, FAM227A, CBY1, TOMM22, JOSD1, MFSD12, TEKTIP1, HMG20B, ERAP2, ADAMTS19, RAC2, LOC100506472, TAB1, FOXRED2, MIEF1, C22orf23, SSTR3, POLR2F, MGAT3, RPL3, CDH5, LINC00920,
BEAN1, EIF3L, AARS1, MICALL1, CAST, CHD1, IL2RB, CLDN5, CARINH, LINC00895, TPH2, BRI3BP, ZNRF3-AS1, ZNF556, ZNF554, ZNF555, GNA15, S1PR4, NCLN, SGTA, SLC39A3, DIRAS1, AP1B1P1, THOP1, ZNF57,
ZNF77, RFPL2, GARIN6, CYP26C1, RFPL3S, RFPL3, RTCB, CYB5B, POLR3G, MBLAC2, ENTHD1, ADH7, MTTP, TRMT10A, C4orf17, TLE5, PHAF1, CES3, CBFB, ESRP2, DPEP2, PSKH1, NFATC3, PLA2G15, MIR3684,
EIF4E, ACD, PARD6A, METAP1, GP1BB, SEPTIN5, SEPT5-GP1BB, ATCAY, RIPOR1, SMIM24, FZR1, ATP6V0D1, GFOD2, CENPT, MIR4764, SLC16A8, IGLL3P, ARRDC3-AS1, ARRDC3, RSPH14, GNAZ, BAIAP2L2, EIF3D, MIR2277, NR2F1,
CRADD, MIR4534, SOX10, CMTM2, CMTM3, CKLF, CMTM1, CMTM4, CKLF-CMTM1, TK2, MIR1972-2, MIR1972-1, PLXNC1, CACNA1I, PPM1F, TOP3B, SERPIND1, LOC100130899, UFD1, HSCB, CAMK4, MIR140, LRRC74BNL, MEF2C, SLC5A4,
CELF5, ZBTB7A, SNORD37, EEF2, EXOC6, PEX26, LOC339666, IGLL1, TUBA8, DEPDC5, P2RX6, CACNB2, CHTF8, HAS3, SNTB2, ZFR2, NREP, IL34, LYSMD3, TIMP3, FSTL4, LINC01060, SLC7A6, ADH1B, DDX28,
MIR3909, TOM1, ADH1A, PCNAP1, ADH5, ADH4, CARMIL2, ISX, SLC12A2, FBN2, TBX1, POM121L4P, RANBP10, GRK3, TSNAXIP1, PVALB, KCTD17, PISD, PICK1, GTPBP1, P2RX6P, SLC7A4, CDH11, C1QTNF6, MIAT,
SNAP29, TMPRSS6, C22orf39, MRPL40, CCSER1, GRAP2, KCNN2, YPEL1, CRKL, PIAS4, UTP4, FBXO7, PDGFB, MTSS2, C22orf42, PAWR, SPOCK1, TPST2, SMPD3, ADORA2A-AS1, SLC7A6OS, WDR36, DUS2, RASD2, HMGXB4,
MCM5, ADH6, DGCR6L, MIR1286, RTN4R, TSSK2, ESS2, CTCF, MIR301B, MIR130B, TMEM191A, MIR4761, CABIN1, ADSL, LRRC74B, APOL6, KLHL22, CHEK2, KCNJ4, SEZ6L, NR2F1-AS1, BMS1P20, AIFM3, RAPGEF6, SACK1F,
CACNG2, ANKRD62P1-PARP4P3, CDC42SE2
